Schwannomatosis ORPHA:93921
Homo sapiens, Enrichr library Orphanet Augmented 2021

Set type: genes associated with a disease
Resource: http://www.orphadata.org/

Genes (104):
TRMT2A DHX37 DDX49 KLHL17 NCLN GPS1 AAAS NOC2L RCC1L DDX56 HRAS SCYL1 DHX30 RHBDD3 DDX54 POMGNT1 PEX14 GCN1 KLC2 FARSA IFRD2 CYC1 DVL2 ELAC2 PTGES2
AARS2 IPO13 SMPD4 POLD2 CEP131 BOP1 CTU2 NCAPH2 RECQL4 PMPCA RPUSD1 NOL6 SARS2 SMARCB1 RPAP1 FBXL6 PPP2R5D BCAT2 RBM10 ABCB8 RNF40 MRPL4 ATP13A1 COQ6 TUFM
MRPL38 STK25 TRMT61A E4F1 TELO2 JMJD4 IRF2BP1 NDUFV1 MLST8 INPP5E MCAT TIMM44 PES1 ARFGAP1 LZTR1 TARBP2 USP5 RANGAP1 LRRC14 CLUH NF2 MYBBP1A VARS1 SMYD5 THAP4
ERI3 POLRMT ZDHHC8 CPSF1 TMEM161A SCRIB WDR24 PRPF31 LONP1 ARMC6 SRRT INTS1 WDR18 ATAD3A HGH1 NOC4L FAAP100 TBL3 LRRC45 HSF1 TMEM201 TAB1 PPP5C IPO4 BCS1L
THOP1 PSMD3 SLC33A2 EDC4
